rna polymerase ii core promoter sequence-specific dna binding transcription factor activity
Homo sapiens, Harmonizome dataset GO Molecular Function Annotations

Interacting selectively and non-covalently with a specific DNA sequence in an RNA polymerase II (Pol II) core promoter, the region composed of the transcription start site and binding sites for transcription factors of the Pol II basal transcription machinery, in order to modulate transcription by Pol II. The transcription factor may or may not also interact selectively with a protein or macromolecular complex. (Gene Ontology, GO_0000983)

Link: http://amigo.geneontology.org/amigo/term/GO:0000983
Set type: molecular function
Association: gene-molecular function associations from curated gene annotations
Measurement: association by literature curation

Genes (11):
- NKX3-1 (NK3 homeobox 1)
- MEF2C (myocyte enhancer factor 2C)
- SRF (serum response factor)
- HEY2 (hes related family bHLH transcription factor with YRPW motif 2)
- HEY1 (hes related family bHLH transcription factor with YRPW motif 1)
- TFAP2B (transcription factor AP-2 beta)
- DACH1 (dachshund family transcription factor 1)
- HEYL (hes related family bHLH transcription factor with YRPW motif like)
- STAT1 (signal transducer and activator of transcription 1)
- SMAD3 (SMAD family member 3)
- PAX7 (paired box 7)
